PECAPJ34CLONEC12_UPPER_AERODIGESTIVE_TRACT
Homo sapiens, Harmonizome dataset CCLE Cell Line Proteomics

Oral Cavity Squamous Cell Carcinoma cell line (Cancer Cell Line Encyclopedia)

Link: https://depmap.org/portal/cell_line/PECAPJ34CLONEC12_UPPER_AERODIGESTIVE_TRACT
Set type: cell line
Association: gene-cell line associations by differential expression of genes across cell lines
Measurement: protein expression by mass spectrometry

Genes (342):
ECHDC1, APOBEC3G, TBC1D12, CCDC85B, KIRREL1, MELK, ATXN7L1, NQO2, ACLY, MRM1, MRPL20, ABCA1, ACADS, CLCN7, MAP1A, SLC29A2, RP2, SEC24B, TSPAN8, MSI2, NAT1, SNX18, CDPF1, RNF11, KCTD10,
AATF, PLPP2, AIP, TVP23C, VASN, PRDX2, WEE1, DDX59, ZCRB1, ATP5F1D, CRTC3, CNNM3, BORCS6, MKRN2, SERPINF2, HKDC1, NCKIPSD, PRKD3, BMP2K, GAS6, FKBP1A, RAD18, ANKIB1, SEPTIN2, LSM8,
SERGEF, PEA15, ALG11, CDCA7L, ERCC6L, FZD2, PREPL, RFFL, FAM117A, MAP2K7, SDE2, TYW5, GRAMD4, RTL8A, BAG6, ITPR1, ARID4A, WARS2, VTA1, ATG9A, THUMPD1, PEX6, BUD13, CTNNB1, COPZ1,
TIMM8A, RAPH1, SUCO, PRPF18, MTHFD1L, ABRAXAS2, HLA-A, CDH17, SH3BGRL, POLDIP2, NGDN, GLS, DECR1, SDCBP2, NEK1, DCLK2, HADHB, FIGNL1, HIP1R, RGS3, SRSF10, DUS2, PHB2, COMMD3, FAM114A1,
ATAD3B, CELF1, TRAPPC4, UBE3B, MBOAT7, ABCA3, ZNF446, CNPY4, BRD7, ERGIC1, MED6, NOB1, LRRC7, LCOR, LAMTOR3, INO80, GRN, IRGQ, S100A4, PBRM1, NDUFB3, GBA2, FARP1, PIEZO2, CTTN,
TSPO, BRPF1, FAM120B, AKAP10, ARPC2, DIAPH3, MFAP3, TAF1C, IDH3A, PARP1, BCAT2, CCDC71, PI4KB, HAUS1, LYRM4, EXTL2, RAP1GDS1, GOLGA7B, ATL3, DPY19L4, PINX1, DDX24, ZBTB3, TSPAN9, DYNLRB1,
CA1, ABCD1, NDUFAF3, RRS1, SCO2, BRD2, PTPMT1, DSG2, IL6ST, EMC9, NECAP1, PA2G4, YWHAQ, RNF187, AAR2, LIN7A, DEAF1, N4BP1, FAT1, COPS4, DAXX, CC2D1A, TPT1, PTEN, WRN,
LMBR1, LMNB2, MLF2, CENPF, MTHFS, MAFG, INTS14, RICTOR, OXSM, HLA-DRB1, EPS8, MRPS10, CLYBL, BOLA3, POLA2, DDX46, TRIM28, ANKRD13A, ABHD17A, ALAS1, WIPF2, RXRG, EIF3I, YTHDF3, ATG13,
SENP7, APTX, SCARB1, MACO1, TAF4, SLC25A12, TMEM192, HNRNPL, NRBP1, DGKD, TRAPPC9, TTC13, AKAP4, SERPINH1, ANAPC10, GOLPH3L, NDRG3, WDR36, SNAPIN, TUSC2, RCCD1, LMO7, KDM4B, UMPS, SDR39U1,
TP53BP2, AHCTF1, KIF7, XPA, HSD17B4, TRMT10C, NUDT16, NEBL, KBTBD11, TOP1, EIF2B3, TUBGCP2, APOA1, SLC66A2, DBR1, RSU1, PUF60, TTC12, SP6, LPIN2, TNFRSF10A, MICAL1, EIF4G1, TPM3, DCBLD2,
PIAS2, SEC16A, EFNA1, UBE2C, OGA, PRKAB1, SSRP1, DTD1, SCAMP4, ILF3, KIF13B, NOP56, STX7, ATG16L1, CETN2, ERG28, DIDO1, ARMC9, RHBDF1, SRXN1, RPP25, YWHAB, YOD1, SVIP, RCL1,
DNAJC10, HEATR5A, RBM12B, THNSL1, RASA2, APLP2, MMAA, SRSF9, VANGL1, HNRNPC, ZGPAT, SNAP23, ETV3, AUH, TRIM56, CYP20A1, OGFR, MSRB3, CHCHD4, NRAS, NOVA2, UBFD1, SCRN2, RPSA, ASPH,
DDX6, PRRC1, HGD, MAPRE3, PPP1CB, PDCD6, ATAD2B, PAFAH2, PRUNE2, FSCN1, MAGOHB, DBN1, COPE, TBC1D23, GLRX, PRDX3, EEA1, RANBP2, GCDH, SCN11A, RABGAP1, AKAP12, RRBP1, CFAP100, OSBPL10,
ANKRD54, PXN, CHAC2, BCL2L2, NUDCD2, ITPRID2, CEP85, LDHA, TRMT11, KIF23, PLCB4, PTER, BYSL, HCRT, IVNS1ABP, DGCR8, ARIH2
